non-membrane spanning protein tyrosine phosphatase activity (GO:0004726)
Mus musculus, miEAA, GO Annotations indirect mature

microRNAs (22):
mmu-miR-706 mmu-miR-425-5p mmu-miR-10a-5p mmu-miR-290a-5p mmu-miR-541-5p mmu-miR-3082-5p mmu-miR-467f mmu-miR-10b-5p mmu-miR-297a-5p mmu-miR-1195 mmu-miR-17-5p mmu-miR-339-5p mmu-miR-3089-5p mmu-miR-292a-5p mmu-miR-149-5p mmu-miR-3964 mmu-miR-665-3p mmu-miR-181a-5p mmu-miR-804 mmu-miR-124-3p mmu-miR-125a-5p mmu-miR-669m-3p
